positive regulation of termination of DNA-templated transcription
Canis lupus familiaris, Gene Ontology annotations

Any process that increases the rate, frequency or extent of DNA-templated transcription termination, the process in which transcription is completed; the formation of phosphodiester bonds ceases, the RNA-DNA hybrid dissociates, and RNA polymerase releases the DNA.

Identifier: GO:0060566
Synonyms: positive regulation of DNA-dependent transcription, termination; positive regulation of DNA-templated transcription, termination; positive regulation of termination of DNA-dependent transcription; positive regulation of transcription termination, DNA-dependent
Parent terms: is a regulation of termination of DNA-templated transcription; is a positive regulation of protein-containing complex disassembly; is a positive regulation of DNA-templated transcription
Regulates: positively regulates DNA-templated transcription termination
Child terms with annotated genes: positive regulation of termination of RNA polymerase II transcription (7)
Aspect: biological process
Evidence codes: IEA electronic annotation

Genes annotated directly (1):
- SETX (senataxin): involved in, IEA

Further genes annotated to more specific terms (6):
- A0A8I3QRP8
- WNK1 (WNK lysine deficient protein kinase 1)
- LOC488909 (proline-rich protein 3-like)
- LOC100684762 (proline-rich protein 3-like)
- PPP1R10 (protein phosphatase 1 regulatory subunit 10)
- A0A8I3MLK6
